Organism: Mus musculus
Source: MSigDB 2026.2.Mm, GO biological process

Members (6):
- Cnr2 (cannabinoid receptor 2)
- Cnrip1 (cannabinoid receptor interacting protein 1)
- F2r (coagulation factor II thrombin receptor)
- Faah (fatty acid amide hydrolase)
- Nrxn1 (neurexin I)
- Pak1 (p21 (RAC1) activated kinase 1)

Gene set: GOBP_TRANS_SYNAPTIC_SIGNALING_BY_LIPID_MODULATING_SYNAPTIC_TRANSMISSION
trans-synaptic signaling by lipid, modulating synaptic transmission
Exact source: GO:0099552
